# PR-DUB complex

Organism: Homo sapiens
Source: Enrichr library Jensen COMPARTMENTS
Set type: proteins located in a subcellular compartment
Resource: http://compartments.jensenlab.org/

Genes (19):
- H2AC20 (H2A clustered histone 20)
- ADRM1 (ADRM1 26S proteasome ubiquitin receptor)
- BRCA1 (BRCA1 DNA repair associated)
- L3MBTL2 (L3MBTL histone methyl-lysine binding protein 2)
- MBD5 (methyl-CpG binding domain protein 5)
- H2BC21 (H2B clustered histone 21)
- OGT (O-linked N-acetylglucosamine (GlcNAc) transferase)
- H2AC18 (H2A clustered histone 18)
- FOXK2 (forkhead box K2)
- ATM (ATM serine/threonine kinase)
- NFRKB (nuclear factor related to kappaB binding protein)
- DEGS1 (delta 4-desaturase, sphingolipid 1)
- SIN3A (SIN3 transcription regulator family member A)
- UCHL5 (ubiquitin C-terminal hydrolase L5)
- ASXL1 (ASXL transcriptional regulator 1)
- USP37 (ubiquitin specific peptidase 37)
- BAP1 (BRCA1 associated deubiquitinase 1)
- MBD6 (methyl-CpG binding domain protein 6)
- SUMO2 (small ubiquitin like modifier 2)
